# PMC4747023 F3

Organism: Homo sapiens
Source: Enrichr library PFOCR Pathways 2023
Set type: genes read from a pathway figure of a published paper
Resource: https://pfocr.wikipathways.org/

Genes (10):
BRAF, CORT, FGFR1, IGF1R, MET, MMUT, PDGFRA, PIK3CA, PIK3R1, PTEN

Study: PMC4747023
